Organism: Caenorhabditis elegans
Source: Gene Ontology annotations
Aspect: biological process
Evidence codes: IBA biological aspect of ancestor; IDA direct assay; IMP mutant phenotype; ISS sequence or structural similarity

Genes annotated directly (5):
- cdk-2 (Cyclin-dependent kinase 2;cyclin-dependent kinase): involved in, IMP PMID:22102824
- cdk-4 (Cyclin-dependent kinase 4 homolog): involved in, IMP PMID:25562820
- cdk-8 (Cyclin-dependent kinase 8): involved in, ISS
- cyd-1 (G1/S-specific cyclin-D): involved in, IMP PMID:25562820; IBA
- cye-1 (G1/S-specific cyclin-E): involved in, IMP PMID:10952902; IDA PMID:12606285; IMP PMID:22102824; IBA

Genes annotated directly: involved in, IBA (14):
wts-1, pph-6, F08F1.9, cyb-2.1, T24A6.1, cya-2, cyb-3, R02F2.1, cyb-1, cya-1, cec-10, T12C9.7, T07F10.5, cyb-2.2

Complexes and other annotated entities (2):
- Cyclin cyd-1-cdk4 complex: involved in, IMP PMID:25562820
- Cyclin cye-1-cdk2 complex: involved in, IMP PMID:22102824

GO term: G1/S transition of mitotic cell cycle
The mitotic cell cycle transition by which a cell in G1 commits to S phase. The process begins with the build up of G1 cyclin-dependent kinase (G1 CDK), resulting in the activation of transcription of G1 cyclins. The process ends with the positive feedback of the G1 cyclins on the G1 CDK which commits the cell to S phase, in which DNA replication is initiated.
Identifier: GO:0000082
Parent terms: is a mitotic cell cycle phase transition; is a cell cycle G1/S phase transition
